Set: cellular modified amino acid catabolic process (GO:0042219)
Species: Danio rerio
Database: FishEnrichr library GO Biological Process GeneRIF Predicted zscore
Set type: genes predicted for the term from their co-expression with genes already linked to it

Genes (42):
- abrab (actin binding Rho activating protein b)
- apln (apelin)
- bmp16 (bone morphogenetic protein 16)
- cdh5 (cadherin 5)
- draxina (dorsal inhibitory axon guidance protein a)
- egfl7 (EGF like domain multiple 7)
- egfra (epidermal growth factor receptor a (erythroblastic leukemia viral (v-erb-b) oncogene homolog, avian))
- egr1 (early growth response 1)
- eng (endoglin)
- fabp7a (fatty acid binding protein 7, brain, a)
- flt1 (fms related receptor tyrosine kinase 1)
- fosl2 (FOS like 2, AP-1 transcription factor subunit)
- gja1b (gap junction protein alpha 1b)
- heg1 (heart development protein with EGF like domains 1)
- il4r.1 (interleukin 4 receptor, tandem duplicate 1)
- il6st (interleukin 6 cytokine family signal transduce)
- jdp2b (Jun dimerization protein 2b)
- jun (Jun proto-oncogene, AP-1 transcription factor subunit)
- kank3 (KN motif and ankyrin repeat domains 3)
- kdr (kinase insert domain receptor (a type III receptor tyrosine kinase))
- kdrl (kinase insert domain receptor like)
- ldb2a (LIM domain binding 2a)
- macf1a (microtubule actin crosslinking factor 1a)
- mef2cb (myocyte enhancer factor 2cb)
- mical2b (microtubule associated monooxygenase, calponin and LIM domain containing 2b)
- mthfd1a (methylenetetrahydrofolate dehydrogenase (NADP+ dependent) 1a, methenyltetrahydrofolate cyclohydrolase, formyltetrahydrofolate synthetase)
- myh11a (myosin, heavy chain 11a, smooth muscle)
- notch1b (notch receptor 1b)
- p4ha2 (procollagen-proline, 2-oxoglutarate 4-dioxygenase (proline 4-hydroxylase), alpha polypeptide 2)
- rap1b (RAP1B, member of RAS oncogene family)
- robo4 (roundabout, axon guidance receptor, homolog 4 (Drosophila))
- s1pr1 (sphingosine-1-phosphate receptor 1)
- scube1 (signal peptide, CUB domain, EGF-like 1)
- slc4a4a (solute carrier family 4 member 4a)
- smad3a (SMAD family member 3a)
- sox18 (SRY-box transcription factor 18)
- tfpi2 (tissue factor pathway inhibitor 2)
- tgfb1a (transforming growth factor, beta 1a)
- tgfb1b (transforming growth factor, beta 1b)
- tie1 (tyrosine kinase with immunoglobulin-like and EGF-like domains 1)
- tnfrsf1a (tumor necrosis factor receptor superfamily, member 1a)
- zbtb4 (zinc finger and BTB domain containing 4)
